melatonin metabolic process
Arabidopsis thaliana, Gene Ontology annotations

The chemical reactions and pathways involving melatonin (N-acetyl-5-methoxytryptamine).

Identifier: GO:0030186
Synonyms: melatonin metabolism
Parent terms: is a indole-containing compound metabolic process; is a hormone metabolic process
Child terms with annotated genes: melatonin biosynthetic process (4)
Aspect: biological process
Evidence codes: IDA direct assay

Genes annotated directly (1):
- HDA14 (histone deacetylase 14): involved in, IDA PMID:29247559

Further genes annotated to more specific terms (4):
- NSI (nuclear shuttle interacting)
- AT1G26220 (Acyl-CoA N-acyltransferases (NAT) superfamily protein)
- OMT1 (O-methyltransferase 1)
- AT4G35160 (O-methyltransferase family protein)
